# CBX2 (chromobox 2)

Organism: Homo sapiens
Source: ChEA3 tissue library, urinary
Content: genes co-expressed with the factor in samples of this tissue

Co-expressed genes (300):
EMILIN3, MCM7, KIF22, MCM2, TIMELESS, DHX30, MCM3, ZBTB12, TRIM28, UBE2O, MAZ, CHAF1A, ZNF689, ZNF48, REEP2, LMNB1, PELP1, CENPV, RBM10, MCM6, RCC2, DVL2, SLAIN1, SPSB4, CDC25A,
XRCC3, UNG, ADAM11, RNF40, NONO, RIMS4, POLD1, SSRP1, SMARCD1, TEDC2, KIF7, HNRNPL, MSH6, MED24, GTF3C5, SMARCB1, CTB-50L17.10, GEMIN4, IGF2BP1, SENP3, NT5DC2, DPYSL5, ZNF74, MKS1, SPINDOC,
ORC1, EDC3, TCOF1, MCM5, ANKRD13B, CERS1, PFAS, ILF3, PRMT5, CDC7, PPP5C, KHSRP, SNRPA, RADIL, DHFR, LLGL1, SIX1, CDT1, FBL, SCML2, MPP2, PAGR1, PARP1, HIC2, PDXP,
RAC3, RFC5, TAF5, CSNK1E, ZCCHC3, PHF13, USP39, MCM4, TUBB2B, RAD54L, RFC2, UHRF1, ZNF768, E2F1, GBX1, CHD1L, BLM, KDM1A, FZD9, HSF2, CHST10, FEN1, DTL, JPH3, NME4,
PPP2R5D, CDCA5, USP22, ENTR1, NOC2L, DNAAF5, CDC45, XRCC6, DPF1, NLE1, RRM1, SUPT16H, ESPL1, WDR5, HIRA, NKX2-5, FGD1, AURKB, TROAP, CDC25C, STIP1, DIRAS1, LAS1L, GTF3C1, WASF1,
RACK1, GRK6, POLE, SAE1, FAM171A2, MTA1, UBE2S, H2AX, CCT7, THOP1, CDCA7, HROB, ARHGAP19, NT5C3B, SH2D7, GTPBP3, APBA2, RCOR2, MEN1, STRN4, NCAPD3, EIF3B, SNRPB, BIRC5, SETD1A,
PHF21B, SRRT, AARS2, RNASEH2A, NCAPD2, RPA1, NUP205, GATA4, NEUROG2, SULT4A1, CCAR2, PRMT1, MDC1, KATNB1, SLC35F1, DAXX, ILF2, PRC1, GTSE1, CDC23, CAD, SOX8, CDC6, NASP, NCAPH,
TMEFF1, MACROH2A2, NUP188, LIG1, POLA2, EIF4A3, PCGF6, HNRNPA0, DNMT1, TRAP1, AGBL5, SF3A3, EN2, HTR6, EFTUD2, SH3GL3, FANCG, PAICS, U2AF2, ART5, SNRNP40, USP11, CIB2, AAAS, CCT4,
SRSF2, NPAS1, BRSK2, NUP133, NUDT11, CENPU, TCP1, DLX4, MCM10, KDM5C, TCF3, RCC1, PHGDH, IMPDH2, USP28, DHX33, PITX3, BRSK1, SP9, SNCB, NUSAP1, LBX1, CDCA4, EXO1, RPL4,
KCNB2, FANCA, GINS2, ENTREP3, KIF11, LMNB2, RPS3, MYBL2, CARM1, PPM1E, CDK4, HNRNPC, NDC1, RBM14, TICRR, COPS3, CENPH, HOXD11, PRRT4, RASL10B, TMEM201, NUP160, MCRS1, CASKIN1, PLK1,
NPTX1, HASPIN, MCMBP, HDHD5, KLHDC3, TOP3A, FSD1, PKN3, BYSL, MARCKSL1, USP1, BCOR, SNAP47, SAAL1, POLDIP3, CCT3, PPIL1, KCNC1, SYT3, INCENP, UBR7, RBM15B, RANBP1, H1-10, MAD2L2,
FBXL19, RPA2, ZMYM3, NKRF, EEF2, MSH2, ISL2, C1QBP, LRRC47, TELO2, CDK16, MASTL, FAM53C, NOP2, ZWINT, CDK2, FANCE, KIF4A, SEPTIN3, DEAF1, PRIM1, CDK5R1, ARID3B, FBXO5, GLO1
